Gene list: analgesia
Species: Homo sapiens
Database: Harmonizome dataset GeneRIF Biological Term Annotations
Set type: biological term
Association: gene-biological term associations from literature-supported statements describing functions of genes
Measurement: association by literature curation

Genes (14):
GCH1, TRPV1, NPPB, HCRT, CYP2D6, FAAH, MC1R, SLC6A4, ADRA2A, COMT, GNAI1, TRPM8, OPRM1, CACNA1H
